# myosin II filament

Organism: Canis lupus familiaris
Source: Gene Ontology annotations
Aspect: cellular component
Evidence codes: IEA electronic annotation

A bipolar filament composed of myosin II molecules.

Genes annotated directly (2):
- MYH14 (myosin heavy chain 14): located in, IEA
- MYH9 (myosin heavy chain 9): located in, IEA

Identifier: GO:0097513
Parent terms: is a myosin filament
